# acetyl-CoA hydrolase activity

Organism: Bos taurus
Source: Gene Ontology annotations
Aspect: molecular function
Evidence codes: IBA biological aspect of ancestor; IEA electronic annotation; ISS sequence or structural similarity

Catalysis of the reaction: acetyl-CoA + H2O = acetate + CoA + H+.

Genes annotated directly (3):
- ACAA2 (acetyl-CoA acyltransferase 2): enables, IEA; ISS
- ACOT12 (acyl-CoA thioesterase 12): enables, IEA; IBA
- ACOT8 (acyl-CoA thioesterase 8): enables, IEA

Identifier: GO:0003986
Parent terms: is a acyl-CoA hydrolase activity
